Organism: Homo sapiens
Source: MSigDB 2026.2.Hs, Human Phenotype Ontology

Members (12):
- ACTN2 (actinin alpha 2)
- CFL2 (cofilin 2)
- DES (desmin)
- FXR1 (FMR1 autosomal homolog 1)
- HSPB8 (heat shock protein family B (small) member 8)
- KY (kyphoscoliosis peptidase)
- LMOD2 (leiomodin 2)
- SNUPN (snurportin 1)
- SQSTM1 (sequestosome 1)
- TNNT1 (troponin T1, slow skeletal type)
- TUBA4A (tubulin alpha 4a)
- UNC45B (unc-45 myosin chaperone B)

Gene list: HP_ABNORMAL_Z_DISK_MORPHOLOGY
Abnormal Z disk morphology. Any structural anomaly of the Z disk, which is the platelike region of a muscle sarcomere to which the plus ends of actin filaments are attached. [PMID:22028589]
Exact source: HP:0020202
